gonadal dysgenesis
Homo sapiens, Harmonizome dataset DISEASES Text-mining Gene-Disease Association Evidence Scores

A hypogonadism that is characterized by a progressive loss of germ cells on the developing gonads of an embryo. (Human Disease Ontology, DOID_14447)

Set type: disease
Association: gene-disease associations from automated text-mining of biomedical literature
Measurement: association by text-mining

Genes (214):
SRY SHOX ZFY NR5A1 RPS4X TSPY1 TSPY10 TSPY3 IGF1 DMRT1 SOX9 RPS4Y1 DHH NR0B1 PTER GNRH1 ZXDB IGFBP3 WT1 GHR EFHC2 RBMY1J RBMY1F BMP15 PAPPA
DMRT3 ZXDA ENTREP1 AMH SHOX2 AMELY AMELX SUPT3H FSHR AFP AR ZFX C2orf80 INS MAP3K1 TAB3 PRKY DMRT2 FOXL2 SHBG GH1 AGO2 FGF9 PSMC3IP TASL
MNX1 GHRH ZFPM2 STS MAGEH1 TRH UTY CDY1 STRA8 SUDS3 BEGAIN SRD5A2 SERPINB10 FTHL17 GDF9 BGLAP PRKACG CYP21A2 TSPYL1 ASMTL KRTAP9-3 RXYLT1 HSD17B1P1 CDY1B DCLK2
SERINC1 LHX9 PAEP ARSL POMC SOS2 FSCN1 PRL YARS1 FMR1 SERINC2 GATA4 ACD AMHR2 TG PSMC3 PHKA1 MAGEB1 DAZ1 PDE8A CUX2 ZNF274 IGFBP1 PRKX ZNF81
HSD3B1 MAMLD1 CTRB1 DAZ2 SOX3 CD79A UBE2B F8 RSPO1 SERPINA6 STAM BOK GABRA3 FOXD3 HIPK3 PPP2R3B SPATA7 ATRX INHBB ALPG ALPP ALPL CYP19A1 PRRX1 OMA1
IL3RA EPB41L3 USP9Y GGT1 NIPBL JCHAIN ADAM12 PURA IGFALS DIAPH2 TPO PIP5K1B CD5L XPO4 STAT2 CSF2RA CLTRN TES PTH HSD17B6 GCG GZMK TOX PZP VPS13D
NLGN4X CENPC DMD SULT2A1 CRPPA SALL4 LEP PDP1 HLA-A EMX2 ANTXR2 CXXC5 BIN3 F9 LHX4 GABRA1 GATA2 NFATC3 GDF6 XG FSHB SMC1A CENPE PNMA2 IGHA1
LGALS13 INHA MCM8 SLC17A5 SLC6A8 TPH2 USP9X KLHL17 ESR2 IGBP1 MEA1 CTNNA1 BGN CUX1 FST MFN2 MPZ PMP22 MARS1 SOS1 ALLC GLRX MARCHF7 MLH3 AIRE
RBP4 NR1I2 SGO1 ATL1 GRB10 SET SLC5A8 BAGE2 VDR PGK1 GABRG2 LHB APPL1 GGT2P
